Organism: Homo sapiens
Source: Enrichr library Orphanet Augmented 2021
Set type: genes associated with a disease
Resource: http://www.orphadata.org/

Genes (101):
- SARAF (store-operated calcium entry associated regulatory factor)
- CD247 (CD247 molecule)
- MOAP1 (modulator of apoptosis 1)
- EPC2 (enhancer of polycomb 2)
- BTG1P1 (BTG anti-proliferation factor 1 pseudogene 1)
- ABCD2 (ATP binding cassette subfamily D member 2)
- GPR174 (G protein-coupled receptor 174)
- TRAV35 (T cell receptor alpha variable 35)
- BICRAL (BICRA like chromatin remodeling complex associated protein)
- TRAV27 (T cell receptor alpha variable 27)
- SUN2 (Sad1 and UNC84 domain containing 2)
- DYRK1A (dual specificity tyrosine phosphorylation regulated kinase 1A)
- GZMK (granzyme K)
- TRAV5 (T cell receptor alpha variable 5)
- TRAV20 (T cell receptor alpha variable 20)
- CBX7 (chromobox 7)
- TRAV14DV4 (T cell receptor alpha variable 14/delta variable 4)
- TRAV17 (T cell receptor alpha variable 17)
- TRAV41 (T cell receptor alpha variable 41)
- E2F3P1 (E2F transcription factor 3 pseudogene 1)
- FOXO4 (forkhead box O4)
- CTLA4 (cytotoxic T-lymphocyte associated protein 4)
- NLRP6 (NLR family pyrin domain containing 6)
- SSTR3 (somatostatin receptor 3)
- KLF13 (KLF transcription factor 13)
- TRAV29DV5 (T cell receptor alpha variable 29/delta variable 5)
- TRAV24 (T cell receptor alpha variable 24)
- TRAV19 (T cell receptor alpha variable 19)
- ZNF740 (zinc finger protein 740)
- SMCHD1 (structural maintenance of chromosomes flexible hinge domain containing 1)
- MCL1 (MCL1 apoptosis regulator, BCL2 family member)
- CD8A (CD8 subunit alpha)
- CX3CR1 (C-X3-C motif chemokine receptor 1)
- FRAT1 (FRAT regulator of Wnt signaling pathway 1)
- TCP11L2 (t-complex 11 like 2)
- ICOS (inducible T cell costimulator)
- TRAV25 (T cell receptor alpha variable 25)
- CCR9 (C-C motif chemokine receptor 9)
- TRAV10 (T cell receptor alpha variable 10)
- DUSP16 (dual specificity phosphatase 16)
- BCL2 (BCL2 apoptosis regulator)
- ZNF831 (zinc finger protein 831)
- TRAV2 (T cell receptor alpha variable 2)
- HECA (HECA ribonucleoprotein granule regulator)
- TRAV4 (T cell receptor alpha variable 4)
- RBL2 (RB transcriptional corepressor like 2)
- CXCR4 (C-X-C motif chemokine receptor 4)
- TXNIP (thioredoxin interacting protein)
- SNRK (SNF related kinase)
- TRAV21 (T cell receptor alpha variable 21)
- TRBV9 (T cell receptor beta variable 9)
- SPOCK2 (SPARC (osteonectin), cwcv and kazal like domains proteoglycan 2)
- BTG1 (BTG anti-proliferation factor 1)
- USF1 (upstream transcription factor 1)
- STAT5B (signal transducer and activator of transcription 5B)
- ZBTB18 (zinc finger and BTB domain containing 18)
- OTUD1 (OTU deubiquitinase 1)
- CDKN1B (cyclin dependent kinase inhibitor 1B)
- CD5 (CD5 molecule)
- TRBV19 (T cell receptor beta variable 19)
- MGAT4A (alpha-1,3-mannosyl-glycoprotein 4-beta-N-acetylglucosaminyltransferase A)
- LINGO3 (leucine rich repeat and Ig domain containing 3)
- TRAT1 (T cell receptor associated transmembrane adaptor 1)
- THEMIS (thymocyte selection associated)
- TRBV15 (T cell receptor beta variable 15)
- PNRC1 (proline rich nuclear receptor coactivator 1)
- KAT2B (lysine acetyltransferase 2B)
- TRBV27 (T cell receptor beta variable 27)
- ZAP70 (zeta chain of T cell receptor associated protein kinase 70)
- GZMM (granzyme M)
- MSL1 (MSL complex subunit 1)
- CYTH1 (cytohesin 1)
- RASGRP1 (RAS guanyl releasing protein 1)
- TRAV6 (T cell receptor alpha variable 6)
- TRBV2 (T cell receptor beta variable 2)
- MTMR3 (myotubularin related protein 3)
- TRBV18 (T cell receptor beta variable 18)
- TRGV10 (T cell receptor gamma variable 10 (non-functional))
- OGA (O-GlcNAcase)
- MAP3K1 (mitogen-activated protein kinase kinase kinase 1)
- MSL2 (MSL complex subunit 2)
- MLLT6 (MLLT6, PHD finger containing)
- TRAV23DV6 (T cell receptor alpha variable 23/delta variable 6)
- KLRB1 (killer cell lectin like receptor B1)
- ZNF862 (zinc finger protein 862)
- KAT8 (lysine acetyltransferase 8)
- CLK1 (CDC like kinase 1)
- RSBN1 (round spermatid basic protein 1)
- CNOT6L (CCR4-NOT transcription complex subunit 6 like)
- TRDV1 (T cell receptor delta variable 1)
- MARF1 (meiosis regulator and mRNA stability factor 1)
- KDM3A (lysine demethylase 3A)
- DDX17 (DEAD-box helicase 17)
- TRAV22 (T cell receptor alpha variable 22)
- FAM53B (family with sequence similarity 53 member B)
- CDC42SE1 (CDC42 small effector 1)
- TRBV14 (T cell receptor beta variable 14)
- AGO4 (argonaute RISC component 4)
- TRAV16 (T cell receptor alpha variable 16)
- PIK3IP1 (phosphoinositide-3-kinase interacting protein 1)
- TRAV3 (T cell receptor alpha variable 3)

Gene list: Multiple endocrine neoplasia type 4 ORPHA:276152
